otic vesicle formation
Danio rerio, Gene Ontology annotations

The process resulting in the transition of the otic placode into the otic vesicle, a transient embryonic structure formed during development of the vertebrate inner ear.

Identifier: GO:0030916
Synonyms: otocyst biosynthesis; otocyst formation
Parent terms: is a epithelial tube formation; part of otic vesicle morphogenesis
Child terms with annotated genes: otic placode formation (17)
Aspect: biological process
Evidence codes: IDA direct assay; IGI genetic interaction; IMP mutant phenotype

Genes annotated directly (7):
- dlx3b (distal-less homeobox 3b): acts upstream of or within, IGI with dlx4b PMID:15188428; IGI with dlx4b, ZFIN:ZDB-GENO-030617-1 PMID:15188428; IGI with ZFIN:ZDB-GENO-030617-1 PMID:15188428; IMP PMID:15188428; 2 more
- cep290 (centrosomal protein 290): acts upstream of or within, IMP PMID:16682973
- fgf8a (fibroblast growth factor 8a): acts upstream of or within, IMP PMID:14757644; IGI with fgf3 PMID:15188428; IGI with dlx3b PMID:15188428; IGI with ZFIN:ZDB-GENO-030617-1 PMID:15188428; 1 more
- sox9a (SRY-box transcription factor 9a): acts upstream of or within, IGI with ZFIN:ZDB-GENO-050322-1 PMID:15689370
- fgf3 (fibroblast growth factor 3): acts upstream of or within, IMP PMID:14757644; IGI with fgf8a PMID:15188428
- hnf1ba (HNF1 homeobox Ba): acts upstream of or within, IMP PMID:17137573; IMP PMID:17522161
- dlx4b (distal-less homeobox 4b): acts upstream of or within, IGI with dlx3b, ZFIN:ZDB-GENO-030617-1 PMID:15188428

Further genes annotated to more specific terms (11):
smad5, stm, fsta, msx1b, tfap2a, chrd, sox3, msx3, gata3, msx2b, pax8
